# Late-born neuron, Embryonic heart

Organism: Mus musculus
Source: CellMarker 2.0
Tissue: Embryonic heart
Condition: normal

Marker genes (1):
- Pou3f2 (POU domain, class 3, transcription factor 2): experiment (PMID 31073041)

Papers: Temporal patterning of apical progenitors and their daughter neurons in the developing neocortex. Science (New York, N.Y.) 2019 (PMID 31073041)
